Organism: Homo sapiens
Source: Harmonizome dataset Sanger Dependency Map Cancer Cell Line Proteomics
Set type: cell line
Association: gene-cell line associations by differential expression of genes across cell lines
Measurement: protein expression by mass spectrometry

Higher abundance (97):
ADI1, AGFG1, AIRIM, ANKRD54, ARAP1, ASAH1, ASB6, AURKA, BAZ1B, BLM, C1orf198, CADM4, CHAF1B, CLIC4, CNP, COL11A1, COL18A1, COL9A3, CRKL, CTH, CUL4A, DSCC1, EFR3A, EIF4G2, ELP2,
GAK, GATA4, GIT1, GOLT1B, GTPBP1, HSP90B1, HYOU1, ILKAP, INSR, IPO8, KHK, KPNA2, KPNA7, LDHB, LMCD1, LOC442389, LRRN1, LUC7L, MANF, MCAM, ME2, MED15, MMP15, MTHFD1L, NEDD4L,
NUDT3, NYAP1, PAPSS1, PBK, PDIA3, PDIA4, PDIA6, PDLIM3, PDXP, PEX6, PLCH1, PLEKHA5, PLOD3, POLR2F, PON2, POP1, PRKAR1A, PSAT1, PSPH, PTGS1, PTPRG, PVOP2, PXDN, PYGB, RAB10,
RAB11B, RAE1, RECQL, REEP4, RPL36A, RPRD1A, SCARF2, SCCPDH, SEZ6L, SH3PXD2B, SIDT1, SIRT2, SNAP29, SORBS1, SPR, STAT5B, TNS3, TTL, UTP20, VKORC1, ZHX2, ZNF536

Lower abundance (98):
- ACAD9 (acyl-CoA dehydrogenase family member 9)
- ACTL9 (actin like 9)
- AK4 (adenylate kinase 4)
- ALDH3B1 (aldehyde dehydrogenase 3 family member B1)
- ARRB1 (arrestin beta 1)
- B4GALT1 (beta-1,4-galactosyltransferase 1)
- BRI3 (brain protein I3)
- C5orf15 (chromosome 5 open reading frame 15)
- CBLL1 (Cbl proto-oncogene like 1)
- CD109 (CD109 molecule)
- CD47 (CD47 molecule)
- CDH13 (cadherin 13)
- CHD2 (chromodomain helicase DNA binding protein 2)
- CHUK (component of inhibitor of nuclear factor kappa B kinase complex)
- COQ9 (coenzyme Q9)
- COX5A (cytochrome c oxidase subunit 5A)
- CXXC5 (CXXC finger protein 5)
- DHX40 (DEAH-box helicase 40)
- DNM1P26 (dynamin 1 pseudogene 26)
- DPP7 (dipeptidyl peptidase 7)
- DUS1L (dihydrouridine synthase 1 like)
- EFCAB14 (EF-hand calcium binding domain 14)
- EPN1 (epsin 1)
- F11R (F11 receptor)
- FAM162A (family with sequence similarity 162 member A)
- FBXL19 (F-box and leucine rich repeat protein 19)
- GALNT7 (polypeptide N-acetylgalactosaminyltransferase 7)
- GBE1 (1,4-alpha-glucan branching enzyme 1)
- GCDH (glutaryl-CoA dehydrogenase)
- GCG (glucagon)
- GHITM (growth hormone inducible transmembrane protein)
- GLT8D1 (glycosyltransferase 8 domain containing 1)
- HINT3 (histidine triad nucleotide binding protein 3)
- HSD11B2 (hydroxysteroid 11-beta dehydrogenase 2)
- HSPA6 (heat shock protein family A (Hsp70) member 6)
- KIAA0586 (KIAA0586)
- L1RE1
- LCMT1 (leucine carboxyl methyltransferase 1)
- LPIN1 (lipin 1)
- MANBAL (mannosidase beta like)
- MGAT1 (alpha-1,3-mannosyl-glycoprotein 2-beta-N-acetylglucosaminyltransferase)
- MOCS3 (molybdenum cofactor synthesis 3)
- MRPL57 (mitochondrial ribosomal protein L57)
- MTSS1 (MTSS I-BAR domain containing 1)
- MZB1 (marginal zone B and B1 cell specific protein)
- NAA30 (N-alpha-acetyltransferase 30, NatC catalytic subunit)
- NADK2 (NAD kinase 2, mitochondrial)
- NDFIP1 (Nedd4 family interacting protein 1)
- NID1 (nidogen 1)
- NKPD1 (NTPase KAP family P-loop domain containing 1)
- NOTCH3 (notch receptor 3)
- NRG1 (neuregulin 1)
- OCIAD2 (OCIA domain containing 2)
- OXCT1 (3-oxoacid CoA-transferase 1)
- PACSIN3 (protein kinase C and casein kinase substrate in neurons 3)
- PAXBP1 (PAX3 and PAX7 binding protein 1)
- PDCD2L (programmed cell death 2 like)
- PHF20L1 (PHD finger protein 20 like 1)
- PPIC (peptidylprolyl isomerase C)
- PPOX (protoporphyrinogen oxidase)
- PPP1R13L (protein phosphatase 1 regulatory subunit 13 like)
- PRKD2 (protein kinase D2)
- PRSS8 (serine protease 8)
- PTER (phosphotriesterase related)
- RAB1B (RAB1B, member RAS oncogene family)
- RABEP1 (rabaptin, RAB GTPase binding effector protein 1)
- RAF1 (Raf-1 proto-oncogene, serine/threonine kinase)
- RANBP10 (RAN binding protein 10)
- RASSF5 (Ras association domain family member 5)
- RBBP9 (RB binding protein 9, serine hydrolase)
- RBPMS (RNA binding protein, mRNA processing factor)
- REXO2 (RNA exonuclease 2)
- SEPHS2 (selenophosphate synthetase 2)
- SERPINH1 (serpin family H member 1)
- SLC12A4 (solute carrier family 12 member 4)
- SLC34A2 (solute carrier family 34 member 2)
- SLC39A11 (solute carrier family 39 member 11)
- SMARCD2 (SWI/SNF related BAF chromatin remodeling complex subunit D2)
- SNAPC4 (small nuclear RNA activating complex polypeptide 4)
- SP3 (Sp3 transcription factor)
- SPPL2A (signal peptide peptidase like 2A)
- SPRYD7 (SPRY domain containing 7)
- STOM (stomatin)
- SURF1 (SURF1 cytochrome c oxidase assembly factor)
- TAF3 (TATA-box binding protein associated factor 3)
- TECPR1 (tectonin beta-propeller repeat containing 1)
- TFDP1 (transcription factor Dp-1)
- TMOD3 (tropomodulin 3)
- TPBG (trophoblast glycoprotein)
- TRIM29 (tripartite motif containing 29)
- TUBA4A (tubulin alpha 4a)
- TUBGCP3 (tubulin gamma complex component 3)
- TXN2 (thioredoxin 2)
- UBAC2 (UBA domain containing 2)
- UIMC1 (ubiquitin interaction motif containing 1)
- VAV2 (vav guanine nucleotide exchange factor 2)
- WDR48 (WD repeat domain 48)
- ZNF106 (zinc finger protein 106)

Gene set: CHL-1
cell line derived from Melanoma Metastasis (Cell Model Passports, SIDM01228)
Link: https://cellmodelpassports.sanger.ac.uk/passports/SIDM01228
